BGLAP (Homo sapiens): relations recorded in curated interaction databases

BGLAP interacts with ASPH (IntAct/BioGRID) [PMID 32296183]; ATF2 (BIND) [PMID 15546613]; CBX5 (BioGRID) [PMID 20562864]; CTSB (HPRD) [PMID 9076588]; CTSD (HPRD) [PMID 9076588]; CTSH (HPRD) [PMID 9076588]; CTSS (HPRD) [PMID 9076588]; E2F1 (BIND) [PMID 11799066, 11799067, 15706352, 15731768]; E2F2 (BIND) [PMID 15706352]; E2F3 (BIND) [PMID 15706352]; E2F4 (BIND) [PMID 11799066, 11799067, 15525513, 15706352, 15782160, 15861133]; EGR2 (BIND) [PMID 11909874]; EGR3 (BIND) [PMID 11909874]; FOXM1 (BIND) [PMID 15654331]; GGCX (HPRD) [PMID 10393081]; GRN (BioGRID) [PMID 33961781]; HSPA5 (BioGRID) [PMID 33961781]; JARID2 (BIND) [PMID 15542826]; JUN (BIND) [PMID 15546613]; KDM5A (BIND) [PMID 15949438]; MBD1 (BIND) [PMID 14633992]; MECP2 (BIND) [PMID 14633992]; MED6 (BIND) [PMID 15808511]; P3H2 (BioGRID) [PMID 33961781]; PARP1 (BIND) [PMID 15808511].
BGLAP interacts with POC1A (BioGRID) [PMID 33961781]; POLR2A (BIND) [PMID 15899964]; RB1 (BIND) [PMID 15949438]; RBL2 (BIND) [PMID 15525513, 15861133]; RHOBTB1 (BIND) [PMID 15949438]; RUNX2 (BioGRID) [PMID 16753023]; SEH1L (BioGRID) [PMID 33961781]; SMARCA4 (BIND) [PMID 15780937]; TAF1 (BIND) [PMID 15899964, 15988478]; THRA (BIND) [PMID 15808511]; ZBTB33 (BIND) [PMID 15543138].